Organism: Homo sapiens
Source: Rat Genome Database disease ontology annotations
Evidence codes: IAGP association of genotype and phenotype; IDA direct assay; ISS sequence or structural similarity; TAS traceable author statement

Genes annotated directly (7):
- ANKRD1 (ankyrin repeat domain 1): IDA PMID:14516314
- MYPN (myopalladin): IAGP from ClinVar PMID:25741868
- NEB (nebulin): IAGP from ClinVar; IAGP from ClinVar PMID:16199547; IAGP from ClinVar PMID:17576681; 7 more
- FLNC (filamin C): IAGP from ClinVar PMID:25741868
- ACTA1 (actin alpha 1, skeletal muscle): IAGP from ClinVar PMID:19562689; IAGP from ClinVar PMID:25741868; TAS PMID:12921789
- TPM2 (tropomyosin 2): IAGP from ClinVar PMID:25741868
- KLHL41 (kelch like family member 41): ISS from MouseDO

Further genes annotated to more specific terms (11):
CASR, CFL2, KBTBD13, KLHL40, LMOD3, MVK, MYO18B, RIF1, SELENON, TNNT1, TPM3

Disease: nemaline myopathy
A congenital myopathy characterized by generally non-progressive muscle weakness of varying severity and problems with the tone and contraction of skeletal muscles. The muscle cells contain abnormal clumps of threadlike material called nemaline bodies.
Identifier: DOID:3191
Synonyms: nemaline body disease; nemaline myopathies; nemaline rod disease; nemaline rod myopathy; Rod Body Disease; Rod-Body Myopathies
Parent terms: is a congenital myopathy
Child terms with annotated genes: Klippel-Feil syndrome 4 (1); congenital myopathy 4B (2); nemaline myopathy 3 (1); nemaline myopathy 2 (4); nemaline myopathy 9 (1); nemaline myopathy 8 (1); nemaline myopathy 10 (1); nemaline myopathy 11 (1); nemaline myopathy 7 (1); nemaline myopathy 6 (1); Myopathy, Actin, Congenital, with Excess of Thin Myofilaments (1); Intranuclear Rod Myopathy (1); nemaline myopathy 5 (2)
